# ZNF624 (zinc finger protein 624)

Organism: Homo sapiens
Source: ChEA3 tissue library, colon
Content: genes co-expressed with the factor in samples of this tissue

Co-expressed genes (300):
BTBD8 SENP5 ZNF555 CEP57L1 ZNF441 THAP6 KLHL7 FAM76A THUMPD1 DNAJC28 SLC9B1 TRIM13 NSUN3 ZNF566 ZNF557 ZNF620 THAP5 GDAP2 TRPM7 WDR17 CDC20B ZC3H14 RO60 PXYLP1 KIAA0825
TLL2 CHMP1B2P RUFY2 SLC35D4 GSTCD CCDC77 METTL8 ZNF250 ZNF329 POFUT3 COX18 TMTC3 MACROD2 TOR1AIP2 KANSL1L BTBD7 ZNF627 ZNF124 ZNF835 FAM151B ZNF430 METTL6 PDCD6IPP2 NUBPL ZNF429
ZYG11B KIF3A RP11-346I3.2 RDH11 AQR ZNF487 FAAP24 SLC35A5 RPGRIP1L ZNF234 ZC3H8 AFG1L EFHB ZNF714 SLC30A4 HSPA4L TMEM106B ZNF780A SIKE1 FBXL4 RP4-673D20.3 CEP97 HTR3B DAAM1 AP3B2
ZNF17 ZNF595 EFCAB5 ZNF630 KLHL31 SCYL3 DTWD1 MARCKSL1P2 ZNF200 ZNF619 C1orf146 RCN2 RICTOR MIGA1 ZNF791 KRABD2 FDXACB1 CARF TADA2A PUS7L FBXO3 TTL USP37 RP11-762H8.2 SPAST
COA1 DSTYK DHX8 C9orf85 MROH8 CHRM5 GAPVD1 ADAM17 RPS6KL1 ZRANB3 RNF168 CEP76 APLF CNEP1R1 ZNF284 CPSF2 PXMP4 UTP15 ANGEL2 TRAPPC2 TMEM68 MPHOSPH9 CCDC148 SLC9A7 DNAL1
RP11-24B13.2 ABRAXAS1 OLAH EIF4E NAPG ZNF708 TMEM116 PHAX SHQ1 ZNF681 LIN52 STMND1 DCAF10 SPATA17 SYN3 AVL9 NSUN4 GPALPP1 PATE4 GEMIN2 PAPOLG ZBED8 RP11-386I23.1 ZBTB24 DOCK7
DUSP19 ZNF426 GLB1L SERAC1 RPL7P11 ZNF699 FZD3 PPP5D1P ZNF2 SECISBP2L TERF1 PCNX4 CFAP52 ZNF540 ZNF121 LIN54 ACTR3B DBT USP26 GVQW1 ZNF37A RP4-814D15.1 SP4 DELEC1 FNBP1P1
CDK4P1 ABRA RSRC1 ZNF484 CCDC163 YIPF6 RSPH3 CTD-2206N4.4 CREG2 PIAS2 NNT MRPL42 DRC3 B3GALNT2 PLA2G12A EFCAB10 CDIN1 LRRC2 ALG10B AC083899.1 CNDP1 ZNF717 CLLU1 AC007040.11 CLASP2
AMD1P4 TBC1D7 CLHC1 ZNF570 PCDHA10 SCAI ZNF37BP RNFT2 CEP152 AP003068.18 ZNF99 AMER3 JAKMIP2 TTPAL AP4S1 SFT2D3 GRM6 ZNF285 C2orf69 DCLRE1C MYO16 CTD-3105H18.18 MAP3K15 ME2 NEDD1
FER LRGUK LINC02898 CAMKMT SEC14L5 CFAP263 KIN LCLAT1 CFAP206 RP11-313J2.1 AC063976.7 ANKRD20A3P LINGO2 NIM1K WFDC11 CEP43 ZNF425 REV3L POU5F2 ZNF252P CTCFL ABCB9 FBXO24 RP13-130D24.1 HEPHL1
FBXL20 RP11-454P7.1 ZNF343 BPIFC ZNF684 GRM7 SCRG1 SEC22A ERCC4 ZNF280D DNAH6 KCNAB3 RBM28 CGRRF1 MEIOC KCNMB3 MCM9 ZNF674 PIK3C3 CRPPA EFCAB6 GALR1 AC000367.1 GRK7 KIR3DX1
RAD9B CRLF3 ASB18 WDR93 KRT18P59 ALG11 LRRC10 IFT22 RP11-453N18.1 BARD1 ZNF333 USH2A RP11-358L22.2 MTND1P10 EXD1 SRD5A1 ZDHHC15 CDH12 CCDC15 CYCTP BTBD7P1 IFT88 ETAA1 KIF6 ARMC10
